microRNA set: apical part of cell (GO:0045177)
Species: Mus musculus
Database: miEAA, GO Annotations indirect mature

microRNAs (196):
mmu-let-7a-5p, mmu-let-7b-5p, mmu-let-7c-5p, mmu-let-7d-5p, mmu-let-7e-5p, mmu-let-7f-5p, mmu-let-7g-5p, mmu-let-7i-5p, mmu-miR-106a-5p, mmu-miR-10a-5p, mmu-miR-10b-5p, mmu-miR-1188-5p, mmu-miR-1192, mmu-miR-1193-5p, mmu-miR-1195, mmu-miR-1198-5p, mmu-miR-1199-5p, mmu-miR-122-5p, mmu-miR-124-3p, mmu-miR-124-5p, mmu-miR-1264-3p, mmu-miR-129-1-3p, mmu-miR-129-2-3p, mmu-miR-129-5p, mmu-miR-132-3p,
mmu-miR-133a-3p, mmu-miR-135a-5p, mmu-miR-136-5p, mmu-miR-138-5p, mmu-miR-139-5p, mmu-miR-140-5p, mmu-miR-149-5p, mmu-miR-155-5p, mmu-miR-15a-5p, mmu-miR-16-5p, mmu-miR-17-5p, mmu-miR-181a-5p, mmu-miR-181b-5p, mmu-miR-181c-5p, mmu-miR-181d-5p, mmu-miR-1839-5p, mmu-miR-185-5p, mmu-miR-1894-5p, mmu-miR-1896, mmu-miR-1897-3p, mmu-miR-1897-5p, mmu-miR-1903, mmu-miR-1905, mmu-miR-190a-5p, mmu-miR-1912-3p,
mmu-miR-1934-5p, mmu-miR-194-5p, mmu-miR-1941-5p, mmu-miR-1942, mmu-miR-1943-5p, mmu-miR-1958, mmu-miR-1960, mmu-miR-1961, mmu-miR-1967, mmu-miR-1970, mmu-miR-1971, mmu-miR-1981-5p, mmu-miR-199a-3p, mmu-miR-199b-3p, mmu-miR-19b-3p, mmu-miR-1a-3p, mmu-miR-200a-3p, mmu-miR-200b-3p, mmu-miR-201-5p, mmu-miR-202-3p, mmu-miR-203-5p, mmu-miR-207, mmu-miR-20a-5p, mmu-miR-212-3p, mmu-miR-214-3p,
mmu-miR-223-3p, mmu-miR-24-3p, mmu-miR-26a-5p, mmu-miR-27a-3p, mmu-miR-290a-5p, mmu-miR-292a-5p, mmu-miR-297a-5p, mmu-miR-297b-3p, mmu-miR-298-5p, mmu-miR-29a-3p, mmu-miR-301b-3p, mmu-miR-3062-5p, mmu-miR-3064-5p, mmu-miR-3065-5p, mmu-miR-3067-5p, mmu-miR-3071-5p, mmu-miR-3072-3p, mmu-miR-3073a-3p, mmu-miR-3074-2-3p, mmu-miR-3074-5p, mmu-miR-3082-5p, mmu-miR-3085-3p, mmu-miR-3086-3p, mmu-miR-3087-3p, mmu-miR-3089-5p,
mmu-miR-3090-3p, mmu-miR-30e-5p, mmu-miR-3110-5p, mmu-miR-323-3p, mmu-miR-324-3p, mmu-miR-324-5p, mmu-miR-329-3p, mmu-miR-330-5p, mmu-miR-339-5p, mmu-miR-340-5p, mmu-miR-342-3p, mmu-miR-344d-3p, mmu-miR-344e-3p, mmu-miR-345-3p, mmu-miR-3473a, mmu-miR-3473c, mmu-miR-34b-5p, mmu-miR-34c-5p, mmu-miR-3572-3p, mmu-miR-362-3p, mmu-miR-362-5p, mmu-miR-363-5p, mmu-miR-365-3p, mmu-miR-376c-3p, mmu-miR-377-3p,
mmu-miR-379-5p, mmu-miR-384-3p, mmu-miR-3961, mmu-miR-3967, mmu-miR-409-3p, mmu-miR-410-3p, mmu-miR-425-5p, mmu-miR-434-3p, mmu-miR-450b-5p, mmu-miR-463-3p, mmu-miR-466a-3p, mmu-miR-466b-3p, mmu-miR-466b-5p, mmu-miR-466c-3p, mmu-miR-466c-5p, mmu-miR-466d-3p, mmu-miR-466d-5p, mmu-miR-466e-3p, mmu-miR-466f-3p, mmu-miR-466i-3p, mmu-miR-466i-5p, mmu-miR-466k, mmu-miR-466l-3p, mmu-miR-466l-5p, mmu-miR-466m-3p,
mmu-miR-466n-3p, mmu-miR-466o-3p, mmu-miR-466o-5p, mmu-miR-466p-3p, mmu-miR-466q, mmu-miR-467f, mmu-miR-467g, mmu-miR-495-3p, mmu-miR-5099, mmu-miR-511-3p, mmu-miR-5121, mmu-miR-5125, mmu-miR-5135, mmu-miR-541-5p, mmu-miR-582-5p, mmu-miR-590-3p, mmu-miR-599, mmu-miR-665-3p, mmu-miR-669b-5p, mmu-miR-669f-3p, mmu-miR-669m-3p, mmu-miR-680, mmu-miR-684, mmu-miR-686, mmu-miR-690,
mmu-miR-691, mmu-miR-692, mmu-miR-694, mmu-miR-706, mmu-miR-709, mmu-miR-712-5p, mmu-miR-741-3p, mmu-miR-742-3p, mmu-miR-758-3p, mmu-miR-759, mmu-miR-760-5p, mmu-miR-761, mmu-miR-7b-5p, mmu-miR-804, mmu-miR-875-3p, mmu-miR-876-3p, mmu-miR-876-5p, mmu-miR-881-3p, mmu-miR-882, mmu-miR-9-5p, mmu-miR-98-5p
